Organism: Homo sapiens
Source: Enrichr library Jensen COMPARTMENTS
Set type: proteins located in a subcellular compartment
Resource: http://compartments.jensenlab.org/

Genes (75):
ADRA2A, AKT3, CA13, CALB1, CALB2, CARTPT, CASTOR3P, CD300C, CHAT, CNR1, CRH, CRHBP, CRHR2, DBH, DISC1, DLG2, DLG3, GABBR1, GAD1, GAD2, GNRH1, GRIA1, GRIK1, GRIK4, GRIK5,
GRIN1, GRM1, GRM4, GRM5, GRM7, GRM8, GYPE, INTS6, IQSEC3, LHB, MAGI2, MARCHF7, MRRF, NLGN1, NLGN2, NPS, NPY, NTS, OPRK1, OPRM1, PDYN, PNMT, PPP1R1B, PPP3CA, PVALB,
RAB3C, RELN, RGS10, SDF4, SLC17A6, SLC17A7, SLC17A8, SLC18A3, SLC30A3, SLC32A1, SLC6A1, SLC6A11, SLC6A12, SLC6A13, SLC6A5, SST, STX1B, SV2B, SYT2, TAC1, TACR1, TH, TNR, TOR1A, VAMP1

Gene list: Symmetric synapse
